slc22a6
Homo sapiens, Harmonizome dataset GeneRIF Biological Term Annotations

solute carrier family 22 (organic anion transporter), member 6. The protein encoded by this gene is involved in the sodium-dependent transport and excretion of organic anions, some of which are potentially toxic. The encoded protein is an integral membrane protein and may be localized to the basolateral membrane. Four transcript variants encoding four different isoforms have been found for this gene. [provided by RefSeq, Jul 2008] (NCBI Entrez Gene Database, 9356)

Set type: biological term
Association: gene-biological term associations from literature-supported statements describing functions of genes
Measurement: association by literature curation

Genes (2):
- SLC22A8 (solute carrier family 22 member 8)
- SLC22A6 (solute carrier family 22 member 6)
